PMC4060771-170289.f1.pdf-263-MEIS1 MEIS1
Homo sapiens, Enrichr library Rummagene transcription factors

Study: PMC4060771
Set type: gene sets mined from supplementary tables of open-access papers
Resource: https://rummagene.com/

Genes (48):
CDH2 CES2 SCG2 TMCC3 NR3C1 SETBP1 EPB41L3 CYP1B1 ADAMTS1 SPARCL1 CEACAM21 UNC5C CPNE8 RUNDC3B LPAR1 XKR4 TRAF3IP3 AQP1 HAPLN1 PAG1 MGAT4A PAPPA KCTD12 MPEG1 COLEC12
SNAI2 EDIL3 TMEM171 RARRES2 ZG16 HPGD ITIH5 SYNE3 TSPAN7 IL6R NDN MALL DHRS11 GPX3 CP PKIB PPP1R16B CNNM2 PDE2A RGMA IGF1 TRPC1 MYLK
